Organism: Homo sapiens
Source: KEA3, Cheng.KSIN library
Content: kinase-substrate interactions compiled by Cheng and colleagues

Substrates (12):
CDKN1A, CLASRP, CRK, EIF4ENIF1, PAXBP1, PUM1, R3HDM2, RBPMS, RPS6KA2, URI1, ZHX1, ZYX

Kinase: PIM2 (Pim-2 proto-oncogene, serine/threonine kinase)
